Organism: Homo sapiens
Source: ChEA3 tissue library, skin
Content: genes co-expressed with the factor in samples of this tissue

Co-expressed genes (300):
PCOLCE, SHOX2, FBLN5, RECK, PRRX2, TWIST2, CALHM2, CD248, THY1, ADM, CD99, CREB3L1, MRGPRF, SLC2A10, ADAM33, CLIP3, SELENOM, ZCCHC24, MXRA8, COPZ2, OLFML3, ALDH3B1, FKBP9, EFEMP2, COX7A1,
BAG2, CDH11, PODNL1, DRAM1, OSR2, LAYN, ADGRD1, VASN, ALPK2, CALU, MAP1A, LOXL1, NID2, FOXF2, MYLK, NFATC4, S100A4, MASP1, TGFB1I1, IL1R1, FBLN7, PODN, HOXA10, VSTM4, FLT3LG,
CEMIP, MSRB3, LGALS1, VKORC1, NFASC, LMCD1, PRR16, DAB2, PDGFRA, IFITM2, TMEM119, ID2, LOX, COLEC12, NUMBL, IGFBP4, TBX4, REXO2, RCN3, FAM114A1, LBH, MYL9, VAMP5, CRISPLD2, KANK2,
GOLIM4, CTC-543D15.1, EMILIN2, CLMP, CNTNAP1, SYNC, SSC5D, CXCL12, LMOD1, C1R, PTGIS, SEPTIN11, RTL8C, SGCE, ENG, TWSG1, FAP, ADAMTS2, CCBE1, MAN1C1, TXNDC15, GRIA3, MOXD1, CSF1, STAT2,
ARSB, BST1, GPX8, FBLN1, C1S, SEC22B, TMSB4XP4, PAMR1, ZEB1, COL1A1, FBXL7, PCDH18, MMP2, ADGRA2, DCN, NEXN, PKIG, HOXA11, MRC2, TCEAL3, DENND2A, C14orf132, ZNF321P, TBXA2R, FBLN2,
TSHZ1, HSPB6, GINM1, JDP2, CNRIP1, CPT1C, TBX5, IGFBP6, PARVA, ADRA2A, MKRN9P, GLIPR2, DDR2, NHERF2, SRP14, CPZ, FAM110B, LIX1L, CERCAM, ACE, PDE4A, TMEM200B, TPM2, RAB13, POGLUT3,
SGCB, RP11-466F5.6, SYDE1, SEC31A, PDZRN3, RP11-229P13.2, RSU1, LPAR1, WNT5A, INMT, HEG1, DSEL, CD300LG, PLPP3, NATD1, CYP17A1, HMGB1P39, RPL7P6, AC110926.4, SVEP1, COL6A1, TRIM8, CAMK1, ACVRL1, GABARAP,
PPP1R3G, LAMA4, POM121L9P, OAF, TMEM263, TTC28, LILRA2, RAB3IL1, RIPOR3, EHD2, ISLR, COL1A2, WI2-1896O14.1, PRAF2, LHFPL6, MEIS3, KIRREL3, FTLP3, S1PR3, ANXA5, ARID5B, RP11-58E21.1, RNF24, NR2F1, MORF4L1,
FKBP7, SOD3, CLDN11, GFRAL, RUNX1T1, PTX3, RPS27L, PDGFRB, GREM2, IRAG1, DAPK2, PRXL2C, LRRC2, Z97634.3, RP11-26H16.1, MAB21L1, NNMT, VGLL3, STX2, HFE, DACT3, LEPROT, SAR1A, TRIAP1P1, TCEAL9,
KCNK2, P3H3, CCNB3P1, PLPP1, MME, P3H1, RBM22P2, SLC36A3, KDELR3, ACKR4, THBS2, PDE4C, FKBP1C, GNG11, LYL1, ATP5F1EP2, SH2D4A, SYT11, EML1, RP11-566K19.12, GP2, CATIP, FKBP11, ARHGAP1, TMEM47,
FAM20C, CYB5R3, EMILIN1, TMEM130, CXXC5, SLIT2, MFAP4, ATOH8, CALD1, RP11-100N21.1, SULT2A1, NANOGNB, CCDC27, CBX6, PALM, RTL8B, PLAC9, AC004866.1, AZU1, RND3, C12orf75, ELN, DPYSL2, PMP22, HSPB2-C11orf52,
MMP24OS, RP5-1021I20.7, ROR2, CNP, RP11-630H24.3, YWHAQP5, GLT8D2, MARCKS, CYP3A43, CACNA1C, SNX18, CMB9-22P13.1, B3GNT9, AC053503.2, COL6A2, FGFR3P1, FOXL2NB, AC016712.1, F10, TMEM191C, MINAR2, SLIT3, NIM1K, PRRT2, PTGFR

Transcription factor: TWIST1 (twist family bHLH transcription factor 1)
